microRNA set: Mitochondrial translation elongation
Species: Homo sapiens
Database: miEAA, miRPathDB Reactome mature

microRNAs (4):
- hsa-miR-615-3p
- hsa-miR-16-5p
- hsa-miR-3654
- hsa-miR-1243
